# rna phosphodiester bond hydrolysis

Organism: Homo sapiens
Source: Harmonizome dataset GO Biological Process Annotations 2015
Set type: biological process

The RNA metabolic process in which the phosphodiester bonds between ribonucleotides are cleaved by hydrolysis. (Gene Ontology, GO_0090501)

Genes (84):
AGO2, ANG, APEX1, AZGP1, BOP1, CNOT1, CNOT2, CNOT6, CNOT6L, CNOT7, CNOT8, CPSF3, DBR1, DCP2, DGCR8, DICER1, DIS3, DIS3L, DIS3L2, DROSHA, ELAC1, ELAC2, ENDOU, ENDOV, ERI1,
ERI2, ERI3, ERN1, ERN2, EXO1, EXOSC10, EXOSC2, EXOSC3, EXOSC4, EXOSC5, EXOSC7, EXOSC9, FEN1, ISG20, MRPL44, NOCT, NOL9, NOP14, PAN2, PAN3, PARN, PDE12, PNPT1, POP1, POP4,
POP5, POP7, PPP1R8, RCL1, REXO2, RNASE1, RNASE2, RNASE3, RNASE4, RNASE6, RNASE7, RNASE8, RNASEH1, RNASEH2A, RNASEH2B, RNASEK, RNASEL, RNASET2, RPP21, RPP25, RPP30, RPP38, RPP40, RPS21, RPSA,
SMG6, TSEN15, TSEN2, TSEN34, TSN, TSNAX, USB1, UTP20, XRN2

Link: http://amigo.geneontology.org/amigo/term/GO:0090501
